ALDH1A1 (Homo sapiens): relations recorded in curated interaction databases

ALDH1A1 interacts with ABCC6 (BioGRID) [PMID 29704455]; ADPRS (HPRD) [PMID 12334]; AGR2 (BioGRID) [PMID 30575818]; ALDH1A2 (BioGRID) [PMID 33961781]; ALDH2 (IntAct/BioGRID) [PMID 21988832]; ALG8 (BioGRID) [PMID 33961781]; ATP1A1 (BioGRID) [PMID 35681168]; BAG1 (BioGRID) [PMID 33961781]; C18orf21 (BioGRID) [PMID 33961781]; C1orf35 (BioGRID) [PMID 33961781]; CDK9 (BioGRID) [PMID 26209609]; CHN1 (BioGRID) [PMID 35271311]; CPSF4 (BioGRID) [PMID 33961781]; CTNNB1 (BioGRID) [PMID 32044720]; CYCS (BioGRID) [PMID 33961781]; DBH (IntAct) [PMID 32814053]; EBF2 (BioGRID) [PMID 33961781]; EIF3F (BioGRID) [PMID 31527668]; FAU (HPRD) [PMID 12334]; FGF4 (BioGRID) [PMID 33961781]; FNDC5 (BioGRID) [PMID 33961781]; FUNDC2 (BioGRID) [PMID 33961781]; GFAP (IntAct) [PMID 32814053]; GNG8 (BioGRID) [PMID 33961781]; HNF4A (BIND) [PMID 14988562].
ALDH1A1 interacts with IL21 (IntAct/BioGRID) [PMID 28514442]; INPPL1 (BioGRID) [PMID 35271311]; ISG15 (BioGRID) [PMID 33024031]; ITLN2 (BioGRID) [PMID 33961781]; JMJD6 (BioGRID) [PMID 33961781]; JPH3 (IntAct) [PMID 32814053]; MAPT (IntAct) [PMID 35063084]; NOS2 (BioGRID) [PMID 23438482]; NUPR1 (IntAct/BioGRID) [PMID 21988832]; OR13C3 (BioGRID) [PMID 33961781]; OR2A4 (BioGRID) [PMID 33961781]; PI4K2A (BioGRID) [PMID 35271311]; PIK3C2A (BioGRID) [PMID 35271311]; PIP5K1A (BioGRID) [PMID 35271311]; POT1 (IntAct/BioGRID) [PMID 21988832]; PTDSS1 (BioGRID) [PMID 33961781]; RIPPLY3 (BioGRID) [PMID 33961781]; SARAF (BioGRID) [PMID 33961781]; SLC2A3 (BioGRID) [PMID 33961781]; SSUH2 (BioGRID) [PMID 33961781]; UBE2O (BioGRID) [PMID 36273042]; UPK1A (BioGRID) [PMID 33961781]; VCP (BioGRID) [PMID 35562734]; ZDHHC19 (BioGRID) [PMID 33961781]; ZRANB1 (BioGRID) [PMID 35944360].